Gene list: LINC00365
Species: Homo sapiens
Database: Enrichr library lncHUB lncRNA Co-Expression
Set type: genes whose expression correlates most with the named gene across public RNA-seq samples
Resource: https://amp.pharm.mssm.edu/lnchub/

Genes (100):
REP15, GMDS, SULT1B1, PGA4, SEMA4G, TSPAN8, SLC41A2, CAPN9, GALNT4, SDCBP2, PGCKA1, LGALS9B, GALNT3, HNF4A, MST1R, CCDC68, CTSE, VSIG1, SACK1E, RASSF6, CYP2S1, MUCL3, CHIA, PGA5, CLDN23,
PSAPL1, CYSTM1, CYP2C18, CAPN5, MYRF, VILL, GPR35, PIK3C2G, ATP8B1, KCNE2, ARL14, KLF3, DNMBP, FER1L6, TRNP1, SLC9A1, ATP4B, SH3BGRL2, LRRC66, RFLNA, SLC9A4, CLDN18, BCL2L14, BCL2L15, FOXQ1,
NR1I2, GKN2, VSIG2, GHRL, XK, ZFPM1, GATA6, ENAM, LIPH, LNX2, FA2H, KPNA7, PIP5K1B, EPS8L3, TFF1, PGC, PTPRH, APOBEC1, ACER2, PLS1, LIPF, SLC9A2, FUT2, GPX2, BTNL8,
CBLIF, PLA2G10, MUC13, LGALS9C, MUC5AC, BAIAP2L1, SPMIP11, FAM177B, B3GNT3, ATP4A, SLC5A5, ANXA10, TFF2, TMEM238L, AKR7A3, SLC35D1, GKN1, MCU, OSBPL7, ZNF57, C13orf46, PGA3, FOXA3, CAPN8, DAZ1
